# regulation of store-operated calcium entry

Organism: Rattus norvegicus
Source: Gene Ontology annotations
Aspect: biological process
Evidence codes: IBA biological aspect of ancestor; IEA electronic annotation; IMP mutant phenotype; ISO sequence orthology; ISS sequence or structural similarity

Any process that modulates the frequency, rate or extent of store-operated calcium entry.

Genes annotated directly (10):
- Casq1 (calsequestrin 1): involved in, ISS; IEA; ISO
- Cd84 (CD84 molecule): involved in, IEA; ISO
- Efhb (EF hand domain family, member B): involved in, IBA; IEA; ISO
- Gramd2a (GRAM domain containing 2A): involved in, IBA; IEA; ISO
- Homer1 (homer scaffold protein 1): involved in, IBA; ISO
- Homer2 (homer scaffold protein 2): involved in, IBA
- Homer3 (homer scaffold protein 3): involved in, IBA
- Saraf (store-operated calcium entry-associated regulatory factor): involved in, IEA; ISS; IBA; ISO
- Slc8b1 (solute carrier family 8 member B1): involved in, ISS; IEA; ISO
- Stim1 (stromal interaction molecule 1): involved in, IMP PMID:22712562; ISS; ISO

Genes annotated directly: acts upstream of or within, ISO (6):
Nfatc3, Spg11, Tspan18, Stc2, Spink1, Jph4

Shown not to apply (1):
- Selenok (selenoprotein K): involved in, ISO

Further genes annotated to more specific terms (3):
Mir322-2, Mir322, Trpc4

Identifier: GO:2001256
Synonyms: regulation of capacitative calcium entry; regulation of SOCE; regulation of store-operated calcium import
Parent terms: is a regulation of calcium ion transport
Regulates: regulates store-operated calcium entry
Child terms with annotated genes: negative regulation of store-operated calcium entry (2); positive regulation of store-operated calcium entry (1)
